Organism: Homo sapiens
Source: Harmonizome dataset BioGPS Human Cell Type and Tissue Gene Expression Profiles
Set type: cell type or tissue
Association: gene-cell type or tissue associations by differential expression of gene across cell types and tissues
Measurement: gene expression by microarray

High expression (1457):
ART3, ART5, CPEB1, ZNF839, TEX28, PDE11A, IFT56, PLA2G6, PACRG, PCSK4, CCNA1, RSPH9, EXD2, ZNF416, NAA80, TMUB2, PIERCE1, KCTD13, SLC25A31, POMT1, C3orf62, EDC3, PFN4, BCL2L14, YBX2,
CHIC2, DND1, ZIM2, NFKBIB, NR6A1, SYNGR4, C2orf42, RIOX1, CDK20, TEKT2, PHF8, CCDC24, PSKH1, B9D1, PLAAT1, SPATA2, SLC52A3, SLC6A16, ZNF628, CLTCL1, THTPA, GRK4, CST8, HDAC11, TPRG1,
NUP93, RBMXL2, DAZL, DPEP3, ZNHIT2, SPATA33, ZMYND15, ZMYND12, ZMYND10, MRM3, ZKSCAN4, TULP2, PAOX, IGSF11, FTMT, CCNO, MRGBP, STAG3L1, SAYSD1, CIMIP1, TBL2, SETD4, PRSS21, CCDC87, CCDC86,
RFPL3S, SPAG6, FAM181A, STK36, POLRMT, COQ6, GPANK1, SMURF1, TRIM42, TTLL4, GCC1, NOC4L, FBXW5, KAT7, FSCN3, PHKG2, MED19, TKTL2, GSKIP, IQCE, TESMIN, LRTOMT, TENT5C, SPSB4, PLAGL2,
C1orf50, C18ORF21, CYB5R2, EIF2B4, TSSK6, PIGV, CETN1, SAC3D1, ACTRT2, ACTRT3, PPP1R2C, DNAI1, DNAI2, PLAAT5, CAPN11, RHOXF1, MAGEB2, PRPS1L1, LDHAL6B, DOLK, POLR2D, TPTE, RSPH14, RPL39L, CFAP46,
OVOL1, HSF2BP, PGLYRP3, RMND5B, DNAL4, LRRC73, SLC41A3, TXNRD3, FBXO24, VPS33B, SNUPN, CCHCR1, THBS3, SFT2D2, ZPR1, PHF13, FKBP6, RPL10L, ATG9A, ROPN1L, FRS3, CHCHD6, IFT122, MTHFSD, DCTN5,
TSSK2, MEPCE, GOT1L1, TSNAXIP1, STRADA, ZNF8, PMFBP1, XYLT2, SUGP1, NDUFAF1, DDI1, TAF10, SLC39A13, TBC1D10B, MTCH2, LANCL2, NFS1, UBAP1, DIABLO, TDRD10, BOLL, PTPN21, SNAP47, DLEC1, PSMC3IP,
RBM15B, METTL22, PCYT1A, TRIP13, MUM1, PSENEN, SAP130, UBN1, SOX30, SMG7, ASB9, PPFIBP2, CDC14A, PRPSAP1, ZNRF4, CT55, DXO, NAA11, ASRGL1, PER2, PPP6C, TTC12, SNAPC4, GGA1, MDC1,
SRRT, NSMCE1, MBD2, BRK1, FAM222B, MOV10L1, NSD1, ZDHHC16, RETREG2, ALKBH7, TMEM185B, DNPEP, UBAP2, DNAJC30, LCMT1, BTBD6, CRY1, ANAPC11, HIF1AN, BRD1, RANGRF, MYG1, SPMIP5, ANKLE2, CIAPIN1,
NTAQ1, SCCPDH, WDR54, UBIAD1, CRAT, PDXK, MAPK13, AURKAIP1, KAT5, BRPF1, GTF2A2, PCID2, AUNIP, SF3B2, RNF114, ALKBH5, SLC7A4, RAB11FIP5, COPRS, GYG1, ZNF410, UNC50, DHRS7B, LATS2, KCMF1,
GTF3C4, EIF4ENIF1, NPTX2, ADRM1, PDXDC1, GGN, DAZAP1, CSNK2B, RAE1, DR1, PSMG1, DUS2, DEDD, SPCS1, TESK1, UBB, AP2B1, SLC26A8, GLB1L, RAD1, POLR2I, MACROH2A2, NELFE, SETDB1, GTPBP8,
FIBP, KRTCAP2, DDA1, CFAP61, CTNS, RANBP3, TBL3, ZSCAN5A, KATNB1, FOXRED2, RUVBL2, SUPT5H, EIF2B2, GPS2, RACGAP1, PHLDB3, KLHL12, TRAPPC2L, ODF2, AIMP2, ITPRIPL1, DRG1, AKAP1, NDUFC1, SUMO4,
GAK, GTSF1, TRAPPC12, CMTM1, PCDHB3, GTSF1L, WIZ, COX7A2, APH1B, ZCCHC14, HNRNPLL, EXOSC4, TSG101, KLHL7, NUTM1, MTX2, TJP3, XRCC6, CHCT1, MYL5, SLCO3A1, STPG1, MROH7, TBPL1, RPAP1,
LYRM1, MORF4L1, TFIP11, PIGH, PPM1G, ARL2BP, ABI2, STX8, DDX25, TDRD12, GID4, ATG13, NCOA5, ESS2, RABIF, CNTD1, XPNPEP1, SAMD4A, CARHSP1, CIPC, YIPF2, PAF1, CTSF, ZNF541, WDR45B,
BIRC8, SPINK2, RFX4, SPACA1, BAG6, IQCK, VCX2, RNF151, NRIP3, VRK3, CPEB2, DYRK3, GABARAP, SPATA6, CLIP4, KIF2B, FAF1, PEX11G, SPATA8, ZCCHC17, STAG3, TKTL1, SPANXC, CYB5D2, ZPBP2,
TBC1D21, CENPS, NXF2, RAD54L2, PRM1, NELFA, IQCF1, OIP5, C1orf105, PENK, CHCHD5, DMRT1, KCNV2, OSBP2, SIRPD, PROK1, HSD17B3, TDP1, KDM4D, BPI, UBQLN3, EFCAB6, PLSCR2, LRRC46, SPAG11B,
CMTM2, ZNF473, LIG3, SMG9, ZNF821, GEMIN4, FANCD2OS, ZC2HC1C, DYRK4, CBL, TP53TG5, ACTL7A, ETNK2, AIFM2, MARCHF3, NHEJ1, LAMC3, SPATA46, SLC5A6, CCIN, GGTLC1, MAGEB1, NR0B1, ARMC12, COXFA4L3,
LRRC71, C21orf91, LOC441601, SLC2A8, SPRR2C, SOHLH2, ROPN1B, USP2, SPMAP2, OR7E156P, TRIM69, C1orf94, TCEA2, GSN-AS1, AMDHD2, ATP6V1E2, CST9L, COMMD4, ACR, H2AC1, GDPD3, BCAS3, AP1G1, CITED1, CATSPER3,
CDC34, FBXO25, ELP5, HENMT1, BUD23, TEX10, FARP2, TEX264, TESK2, TPST1, TUBA3C, GSTZ1, RPP38, PRSS54, PTTG1, WFDC6, KDM1A, YY1AP1, TOLLIP, ELOA, UBA52, DHX30, CHST3, WIPI2, CATSPERG,
MEA1, UBE2D2, CCNY, AURKC, WBP11, LIPE, ANAPC2, CDS2, PGAP6, ZFAND6, HSPA1L, TRAPPC4, CDR2, ISYNA1, ALG1, CCDC180, NOSIP, PRKAB1, MKRN2, ZNF212, PSMF1, STYXL1, SUMO2, FAM53C, MPC2,
FAM193A, SGF29, FAF2, ATRAID, GLE1, NEK2, AACS, GNPNAT1, TMEM270, IL13, TTI2, DERL2, TRAPPC3, KPNA2, IPO4, NDUFAF3, NDUFB6, SF3B4, SPA17, CDC25C, REEP4, WDTC1, GARIN6, UTRN, ZCWPW1,
RANGAP1, ABHD16A, TSPYL5, NDUFB9, SPATA20, GAGE3, PTPA, RPA2, RNF113B, PIAS4, CNR2, USP18, UQCR10, TNP1, PRND, AARSD1, POFUT2, RSPH6A, NISCH, IQCN, CTDP1, R3HCC1, CABYR, RIBC2, DYNLL1,
BRMS1, DNAAF1, DNAH17, FBXO15, OAZ3, C11ORF48, CHKA, GINM1, THYN1, ADSS1, H2AC14, DDX39A, JPT1, SYPL1, ERGIC3, ERCC4, LAPTM4A, ABHD2, MICOS13, ARL4A, GMEB2, GSTM3, ZFTRAF1, ADORA3, FAM182A,
VPS37C, SF3A1, NUDT21, SNRPC, LMAN2L, LRRC23, GATA4, RNPS1, TMEM248, PHOSPHO1, PSMG2, OARD1, TMEM67, SH3RF2, TPD52L3, SERF1A, SAE1, C3orf22, MEX3B, RASSF8, ZNF683, TUBA3D, INHA, RFX2, MORC2,
ORMDL2, CAMLG, UBL7, JAM2, IFI27L1, EMC3, NICN1, ADAM2, HMOX2, TCP11, CARD10, ST6GALNAC2, IFT52, TSKS, TMEM80, KLHL11, COX10, ELOF1, NSUN4, CAMK4, POLR3C, HOXA13, TRIM28, PKIG, EFCAB11,
POLR3D, TLE4, UPF1, CHERP, JHY, KLC4, SLC25A28, FZR1, CIB2, GATAD2A, DIPK2B, DALRD3, ANKRD55, MAPK7, KLHL10, PZP, CPTP, SENP2, FIRRM, FOXD1, BTG4, CCDC70, ACTN3, INSL3, MARCHF10,
DYNLL2, SERPINA5, MAMLD1, MKRN1, AQP5, OR10J1, ACRV1, PSORS1C1, FNDC11, NCAPH, REEP6, MAGEA12, LYZL4, GSTO2, NLRP2, SFMBT1, LYZL6, OSR2, MICALL1, EPPIN, MAGEA3, MAGEA6, ZNF280B, TEX101, TMCO2,
DUSP13B, DYNLRB2, YPEL1, CAND2, DPF2, OCRL, PHC1, MBOAT7, SPACA9, PRKAA1, MORN5, TPPP2, SPACA4, MTERF4, RBKS, ARHGAP35, TFB1M, OPLAH, TTLL1, RNF141, DNAAF8, NKX3-1, DESI2, RNF32, MAST2,
LDHC, RBBP4, DYNLT1, VCF1, SNU13, DMAC2L, EGLN2, OR7E12P, CCDC92, SF3A2, CUTC, UBE2N, SIDT2, CATSPERZ, KCNC3, TRAFD1, ARHGAP28, GPR137, ELAVL1, FAM216A, TCFL5, POLL, KLF11, NUDT11, RNF126P1,
TXNDC2, BAP1, RNF10, FAM194C, ELOB, LOC283683, UTP18, CLMN, HSPA2, C2CD3, QRICH1, TMEM97, PHC2, PPIE, MTG1, TXNL4B, ACOT13, CKS2, TRPT1, DUSP22, ATG4D, CFAP20, ALG8, C20orf96, CCT3,
C11orf71, CSNK2A2, POLR3H, SOX5, UBE2S, SMARCAL1, PCYT2, MYL6B, AP5S1, MAPKAPK2, EMC6, COQ7, FOXK2, SLC5A2, TUBG1, VDAC3, CYTH2, GPSM1, CIB4, RBM19, RPUSD3, KHDRBS3, BSCL2, ARID3B, SLC12A6,
ARSA, MOSPD3, ZPBP, CASC3, ACTG1, PIAS2, MAP7, TK2, FBRS, THAP7, SAMD13, POP4, OVOL2, TMEM231, LMBR1L, LSM12, SOX9, WASHC3, ZNF609, MNMIP1, CYP26A1, MTMR3, CUL9, AGBL5, JAZF1,
UQCRFS1, SPATA25, TROAP, ABHD4, SYMPK, GMPS, PKMYT1, POLR2A, SMPD2, TOR1B, B3GALT4, TRIM13, NUP188, TMEM39B, CD320, ILRUN, TCTN3, RAD51, GPX4, PDK3, GAS2L1, ACE, GIGYF2, SLC2A5, NTPCR,
AVEN, NUP210L, PPFIA1, FAHD2A, PRDX6, THOC5, ADAM29, CACUL1, C11orf68, ZSCAN29, RNF14, COX5A, INPP1, PPP3CC, KLHDC3, FAAH, DCAF1, KAT8, CLPB, GAPDHS, NR1H3, NT5C1B, PRPH, CAPZA3, CYP26B1,
ODF1, HSD17B6, RNASE11, EFHC1, ALLC, H2AP, ZBTB32, ACTL7B, GSG1, CDC45, NME5, INHBB, GUCA1A, CHODL, MS4A5, PSG5, LRRC18, NT5C3B, SPATA7, LRRC36, SELENOS, DNALI1, CFAP45, TNNT1, PDHA2,
SRSF9, LOC81691, BPNT2, ABHD1, BCORL1, RNF148, DNAJB1, ESRP2, ENOX1, SORT1, RNF19B, ARMC3, TOX2, TNP2, DNAJC18, ZDHHC24, CHRND, UBXN11, RIMS4, WDR5, PRADC1, ASCC2, MARK4, CALR3, SLC39A3,
GLT8D1, OSCP1, PPP1R7, NIPAL2, SEC14L1, ATP6V1F, ARPC5L, TSSC4, KCTD19, CPT2, FBXO7, NDUFC2, PTDSS2, IZUMO4, MYH1, WDR62, HPSE2, CCT7, KDM5B, DPEP1, EIF2B3, PIK3R3, ZNF688, MAP2K2, BAG1,
BRD8, ZNF764, CWC25, ERG28, HEATR1, TUFM, DESI1, MAD2L2, NAA60, G6PD, BSDC1, CBLN1, YBX3, ANGEL1, MRPL2, FAM163A, RNF167, TYW1, INTS14, PTTG3P, MAGEL2, PLAC4, LOC155060, CPSF1, SSNA1,
PIGP, UBE3C, PPP1R13B, DYDC1, LPIN1, CHPT1, ELL, RAB11A, SSUH2, PRMT2IP, NBPF10, MACO1, CASP9, TSN, NUP98, STX18, DUSP11, DCAF12L1, NHP2, ACTL6A, SOCS7, ADAD1, ACTR5, OGFOD2, RXYLT1,
RAN, NACA2, RTF2, MINDY1, DNAH8, DNAH1, FBXO46, YBX1, ALDH9A1, IL13RA2, TIPIN, MIEF1, GDPD5, ACTL8, PROSER1, RAB3IP, CHD5, RPP14, ZDHHC3, TBCCD1, ACVR2B, UCK1, MYCBPAP, RNF139, RIBC1,
PPP2R1B, SURF2, TMEM177, OXCT2, ZNF16, RNASE1, AMZ2, PSMD6, ICA1, TSSK1B, JMJD6, TRMT112, TPGS2, SCMH1, ATP5IF1, FDFT1, RTRAF, ADO, RPS6KL1, UBE2NL, GGT1, PRSS50, PRAME, DGAT1, VIPAS39,
RPL7A, MYCBP, CEP112, PCDH17, GPR135, OXLD1, POU5F1B, CEP43, TMEM39A, BOD1, SSX3, CBY1, GARIN1B, MLF1, TEX30, TMCO6, PHF7, VARS1, POM121L9P, TNNC1, NUP155, AKAP3, TNNC2, OR7E47P, HMGB4,
DNAAF11, ACSBG2, TEX14, PGK2, SPATA4, PRM2, DKKL1, COIL, HGFAC, NEK4, DDX4, ANKRD7, MST1L, MYL2, MYL1, ATP2A1, DDX20, KIF2C, FTCD, CCT6B, MYOM2, SHCBP1L, CABS1, DRC9, CRISP2,
PGAM2, MYL11, AKAP4, CYP11A1, TSPO2, SMCP, SPATA22, MYH2, GK2, CDKN3, CDHR2, MYOZ1, HSPA4L, CCNE1, CKM, SPINK5, GKAP1, FDXR, PSMB7, RANBP9, MS4A14, PPP3R2, SETD1B, HEMK1, CANT1,
PLCZ1, RNF34, MFSD2A, CYB5R1, NARF, CCDC90B, MAGEA10, PPP1R11, SNX19, SLC45A4, MTO1, TNIP2, IL25, ABCB6, DENND2B, BRAP, CNOT10, PRB4, RAB28, PIWIL1, LINC00474, ETNK1, MAP1S, PPP2R5D, ZBTB43,
RBM14, SKIC8, AGBL2, INPP5K, UBTD1, ENDOG, DNAJB8, PDE6D, WT1, TIMM23, ANKRD33, PASK, MBD6, MMP28, TNNI2, RETREG3, STN1, UBC, AMFR, CT62, CPSF7, GLRX2, CYLC2, OSER1, CETN3,
DUSP14, CMC2, PMS2P5, PRPF6, TM2D1, NUP214, UAP1, HSBP1, RABGEF1, UBXN6, TOMM34, NFRKB, UFD1, ZNF622, EMC7, TMEM185A, TP53I3, PRKAR2A, INPP5E, CSNK1G2, TMEM50B, SPACA3, FBXO21, MAPKBP1, SERPINB6,
ZNF200, MB, PTCD1, ERLIN1, APOM, CINP, SMIM7, SIAH1, LYRM9, OBSL1, TMEM222, NELFCD, DCAF15, ATMIN, ZDHHC13, GSTT4, FAM135B, RPL37A, TMEM53, ACTA1, NOL12, URB2, NSD2, COPS3, NBR1,
MAP3K19, BTD, ALDH1L2, DGUOK, HERC5, KLHDC10, IGSF9, TBP, COPE, AGFG1, NXF3, ZNF629, BRAF, SLC25A53, WNK3, NDUFB4, CLEC16A, PPP4R1, ALDH1A2, CRELD2, ZNF692, EIF1B, ENTREP3, CNOT1, YLPM1,
CALB2, KPNA6, TP53I13, APOA1, AURKA, NEO1, SLN, PYGM, CYP17A1, PDYN, SMOC2, SPAG4, MMP15, LPAR2, HYLS1, HIC2, TUBB4B, BTNL8, NME9, IFT46, DCAF5, CGRRF1, SLBP, PLEKHO1, BUD31,
NDOR1, GIT1, ANKS1A, SLC26A6, SNAP29, ZBTB17, CTAG2, USP32, CAMSAP1, FNDC8, UTF1, GBF1, CDR2L, TXNL4A, TFDP3, AFF4, PROK2, SF3B5, GRIP2, KATNA1, HS1BP3, CNTFR, VPS35L, PITRM1, DCAF12,
RNFT1, NXT1, CMTR1, AP4M1, PRKRA, RAB8B, DAD1, KHSRP, USP21, SEC16A, RASD1, POMZP3, LRRC75B, UNC119, RPS20, UQCC2, PEX10, UBR4, PSMD2, FBLN2, PRKACG, TRIP12, MEAF6, RNF4, ABHD8,
RPS10, PNPLA6, MRPL34, INTS1, PRPS2, GSK3B, ADNP2, IRGC, SURF1, TAF7L, CCNH, POLR1C, KCTD2, ACE2, PIP4K2C, LIN37, POLDIP2, IGLL1, RGMA, PLEKHG2, ISCA1, OR2AT4, VDAC2, HSF1, WSCD1,
TM2D2, PLCG1, RRAGC, CDCA8, DYNC2I2, BRD2, UBE2R2, FAM50B, TBC1D1, PIP5K1B, SHARPIN, SNRPD2, SZT2, KCNH2, OAZ2, ASH2L, TECPR2, ZBTB5, ATG3, CHKB, PARP6, PRKACA, ORAI3, DDX24, TREX1,
OR7E14P, ATG4B, LYL1, TCTN1, U2AF2, MON1A, EWSR1, PGAP2, TAF12, KATNIP, QSOX1, VPS72, GLB1L2, GFPT1, STAR, RNF40, REG1CP, CDC20, KIF20A, PPEF1, ITCH, CSNK2A1, FEV, DHRS11, JMJD4,
ELOC, CCSER2, GTF2H5, RAB32, EIF4A3, NXT2, TP53INP1, CSNK1G1, DAXX, ABCB9, TTLL3, PRDX4, ZSCAN9, PMPCA, VPS28, HHIPL2, MLST8, ATP5PF, CCNB2, CRTC3, PEX5, FARS2, POLB, HES4, GLRX5,
UQCRC1, SBF1, TDRD7, ATP23, DSCR8, STRN4, NKIRAS2, PACS2, CTSV, PMM1, PMS2P1, DCP1A, PLAAT3, AMBN, CKLF, SPATC1, CILP, ING2, TSEN34, GSDME, STARD10, EPB41, PLG, WASF1, TMA7,
UBE2Q1, TTC39A, RCHY1, PHF1, TSLIG3A, ZNF232, C20orf141, LAPTM4B, MED25, PFKP, CTNNBIP1, SERINC5, UBE2E3, ZC3H4, CZIB, WDR70, DECR2, OR7E37P, LRRFIP2, OR4D5, COG1, ZMYND19, ELP4, SRPRB, RPS27,
PUF60, TSC22D2, MRPS15, CDSN, TMED1, NUP62, BBS9

Low expression (169):
FAM50A, COLEC10, SP4, PTPN11, CAPZA2, GABPB1, PIN4, RMND5A, SKIC3, EID1, CCNC, SLC5A4, UBE2J1, DKK4, GATA1, KIDINS220, SPCS3, TOP1, RPA4, EIF2AK2, TANK, STXBP3, CUL5, OR51E2, TMED7,
PPP2R5A, ARID4A, MAN1A2, C5orf22, MOXD1, TMED5, RORB, GLP2R, HIVEP2, SLC2A2, GHSR, COX7B, MLNR, ASCL2, SOX1, MANBA, OR2B2, RHBDL1, ARMC1, OGT, CYP1A1, GSTT2, GOLIM4, GNE, OGFOD1,
TAS2R8, TAS2R4, IPO7, HNRNPA3, PPP1R12A, WASHC4, INSRR, CHMP3, OMP, C9orf78, HIC1, ATRX, VEGFB, CCNL1, MTNR1A, API5, ZNF638, PDCD1LG2, DEK, VPS41, TNNI3K, FAM120A, ACTR2, ZNF23, CLASP2,
ZFR, ANP32A, SEC62, SLC35A1, WDR45, MED13, NEAT1, ELANE, WNT4, THUMPD1, IDUA, SSX5, CHRNB3, H4C13, NEK7, GTF2H4, STAG2, SH3BGRL3, AIMP1, FAP, RWDD1, OR7A17, ZNF562, ERN1, CASP2,
SRP72, CD207, ST6GAL1, KAT6A, RPL6, RPE, PPP1R13L, SLITRK3, OSBPL8, BFAR, PRKDC, GLO1, UQCRB, CHRNA9, HSPD1, RPL21, KIF4A, NAIP, ATP5PD, LARP7, ZNF671, ARRB1, OSTM1, NT5DC3, NAA15,
FAM20B, PROC, GABRE, CBLC, OSBPL2, PSMC6, SNX2, RPL34, ZDHHC6, MRPS10, ASNSD1, ZNF557, FUT1, KLF15, ATP6V0A4, NFE2, CADPS, ZNF74, POLR2K, IFNGR1, CHD9, SEL1L, GRIK3, ASL, ANKRD10,
SLC38A2, CST6, SERPINC1, HSPA9, ZNF510, CUL7, PTGDR2, PQBP1, CSH2, ICE2, LHB, UFM1, PCDHGA1, KLRG1, GCKR, H4C4, TRIM33, ARL6IP5, MOB4

Gene list: Testis
A typically paired male reproductive gland that produces sperm and that in most mammals is contained within the scrotum at sexual maturity. (BRENDA Tissue and Enzyme Source Ontology, BTO_0001363)
